autoimmune gastritis
Rattus norvegicus, Alliance of Genome Resources disease annotations

An autoimmune disease of gastrointestinal tract that is located in the stomach.

Identifier: DOID:0040090
Parent terms: is a autoimmune disease of gastrointestinal tract; is a stomach disease
Evidence codes: IEA electronic annotation

Associated genes (1):
- Atp4b (ATPase H+/K+ transporting subunit beta): implicated via orthology, IEA based on ATP4B (Hsa)
